# PMC3589553 F3

Organism: Homo sapiens
Source: Enrichr library PFOCR Pathways 2023
Set type: genes read from a pathway figure of a published paper
Resource: https://pfocr.wikipathways.org/

Genes (11):
AJUBA, AMOT, APP, IGL, LATS1, LATS2, MST1, PATJ, PTPN14, SCRIB, TAFAZZIN

Study: PMC3589553
